# schizophrenia

Organism: Homo sapiens
Source: Alliance of Genome Resources disease annotations
Evidence codes: IAGP association of genotype and phenotype; IDA direct assay; IEA electronic annotation; IEP expression pattern

A psychotic disorder that is characterized by a disintegration of thought processes and of emotional responsiveness.

Associated genes (197):
- ACE: marker, IEP PMID:26296754
- ACTR3: marker via orthology, IEA based on Actr3 (Rno) | marker, IEP PMID:16491132
- AGER: implicated, IAGP PMID:22146151
- AKT1: marker, IEP PMID:21049487 | implicated via orthology, IEA based on Akt1 (Mmu) | implicated, IAGP PMID:20214684; IAGP PMID:20921115; IAGP PMID:17825267; 1 more
- AKT3: implicated via orthology, IEA based on akt3a (Dre), akt3b (Dre)
- ANK3: marker, IEP PMID:21893642 | implicated, IAGP PMID:21893642
- APOA4: marker, IEP PMID:12836058
- ARHGAP18: implicated, IAGP PMID:19065146
- ARPC1A: marker, IEP PMID:15098003
- ARPC1B: marker, IEP PMID:15098003
- ASH2L: marker via orthology, IEA based on Ash2l (Rno)
- ASTN1: implicated via orthology, IEA based on astn1 (Dre)
- ATF2: marker, IEP PMID:10891039
- ATN1: implicated, IAGP PMID:9184318
- ATP5F1C: marker via orthology, IEA based on Atp5f1c (Rno)
- AVP: implicated, IAGP PMID:21899794
- AVPR1A: implicated via orthology, IEA based on Avpr1a (Mmu)
- B3GAT2: implicated, IAGP PMID:20950796
- BACE1: implicated via orthology, IEA based on Bace1 (Mmu)
- BCHE: marker, IEP PMID:22123563
- BCL11A: implicated, IAGP PMID:25938782
- BECN1: marker via orthology, IEA based on Becn1 (Rno)
- BLOC1S1: implicated via orthology, IEA based on Blos1 (Dme)
- BRD1: implicated, IAGP PMID:16924267
- CABP1: marker, IEP PMID:17719205
- CACNA1D: implicated via orthology, IEA based on cacna1da (Dre)
- CACNA1I: implicated, IAGP PMID:28725167; IAGP PMID:29308060
- CALY: marker, IEP PMID:12622665; IEP PMID:16786528
- CHL1: implicated, IAGP PMID:11986985
- CHRFAM7A: implicated via orthology, IEA based on Chrna7 (Mmu), Chrna7 (Rno)
- CHRM2: implicated, IAGP PMID:20691427
- CHRNA7: implicated via orthology, IEA based on Chrna7 (Mmu), Chrna7 (Rno) | implicated, IAGP PMID:9012828
- CHST3: implicated via orthology, IEA based on Chst3 (Mmu)
- CLDN5: implicated, IAGP PMID:15363474
- CNNM2: implicated via orthology, IEA based on cnnm2a (Dre), cnnm2b (Dre)
- CNP: implicated, IAGP PMID:16891421; IAGP PMID:16389193; IAGP PMID:22473874
- CNR1: implicated, IAGP PMID:11803524; IAGP PMID:15613777 | implicated via orthology, IEA based on Cnr1 (Rno)
- CNTNAP2: implicated, IAGP PMID:23123147
- COMT: implicated, IAGP PMID:12402217; IDA PMID:26255563; IDA PMID:16984965; 1 more
- CPLX2: implicated via orthology, IEA based on Cplx2 (Mmu)
- CREB1: marker, IEP PMID:10891039
- CSMD1: implicated via orthology, IEA based on Csmd1 (Mmu)
- CSMD3: implicated via orthology, IEA based on csmd3a (Dre)
- CSNK2A1: implicated via orthology, IEA based on CkIIα (Dme)
- CSNK2A2: implicated via orthology, IEA based on CkIIα (Dme)
- CSNK2A3: implicated via orthology, IEA based on CkIIα (Dme)
- CTNND2: implicated, IAGP PMID:24256404
- CTSC: implicated via orthology, IEA based on Ctsc (Mmu)
- CYFIP1: implicated, IAGP PMID:20298200
- DAO: implicated, IAGP PMID:14966479
- DAOA: implicated, IAGP; IAGP PMID:14966479
- DISC1: implicated, IAGP PMID:15386212; IAGP PMID:20505556; IAGP PMID:10814723; 1 more | implicated via orthology, IEA based on Disc1 (Mmu) | marker, IEP PMID:15657124
- DNMT1: marker, IEP PMID:17264840
- DNMT3B (DNA methyltransferase 3 beta): implicated, IAGP PMID:19576953
- DRD2: marker, IEP PMID:20813060; IEP PMID:20067857
- DRD3: implicated, IAGP; IAGP PMID:1362221
- DRD4: marker, IEP PMID:8413587
- DTNBP1: implicated via orthology, IEA based on Dtnbp1 (Mmu), Dysb (Dme) | implicated, IAGP PMID:12474144; IAGP PMID:15345706
- EGF: marker, IEP PMID:12192610
- EGFR: marker, IEP PMID:12192610
- ELFN1: implicated via orthology, IEA based on elfn1a (Dre), elfn1b (Dre)
- ELK1: marker, IEP PMID:10891039
- ERBB4: marker via orthology, IEA based on Erbb4 (Rno)
- FEZ1: marker, IEP PMID:16510495
- FGF1: implicated, IAGP PMID:17893707
- FOXP1: implicated, IAGP PMID:26460480
- FOXP2: implicated, IAGP PMID:16538183; IAGP PMID:22404659
- FRMPD4: marker via orthology, IEA based on Frmpd4 (Rno)
- FURIN: implicated via orthology, IEA based on Fur1 (Dme)
- FYN: implicated, IAGP PMID:12670706
- FZD3: implicated, IAGP PMID:14642436; IAGP PMID:15274031
- GAD1: implicated, IDA PMID:21250934; IDA PMID:18534564 | marker, IEP PMID:17942719
- GAD2: implicated, IDA PMID:21250934
- GIGYF2: implicated via orthology, IEA based on gigyf2 (Dre)
- GLUL: marker, IEP PMID:18562176
- GNAS: implicated via orthology, IEA based on Gnas (Mmu)
- GOT2: marker via orthology, IEA based on Got2 (Rno)
- GRIA4: implicated, IAGP PMID:12497607
- GRIN1: implicated via orthology, IEA based on Grin1 (Mmu)
- GRIN2A: implicated, IAGP PMID:17011703; IDA PMID:18534564
- GRIN2B: implicated, IAGP PMID:16549338; IDA PMID:17224684 | marker via orthology, IEA based on Grin2b (Rno)
- GRIN2D: marker, IEP PMID:19856012
- GRM2: marker via orthology, IEA based on Grm2 (Rno)
- GRM5: marker, IEP PMID:25778620; IEP PMID:26048293 | implicated via orthology, IEA based on Grm5 (Mmu)
- GRM8: implicated, IAGP PMID:15211621
- GSK3B: marker, IEP PMID:15254796 | implicated, IDA PMID:14745448; IAGP PMID:16397405 | marker via orthology, IEA based on Gsk3b (Rno)
- GSTM1: implicated, IAGP PMID:15318028; IAGP PMID:11181039
- HAAO: marker, IEP PMID:21036897
- HIVEP2: implicated via orthology, IEA based on Hivep2 (Mmu)
- HPS4: implicated, IAGP PMID:23563589
- HSPA1A: implicated, IAGP PMID:18299791
- HSPA1B: implicated, IAGP PMID:18299791
- HSPA1L: implicated, IAGP PMID:18299791
- HTR2A: marker via orthology, IEA based on Htr2a (Rno) | implicated, IAGP
- HTR2C: implicated, IAGP PMID:8742444
- IL10: implicated, IAGP PMID:11922883
- IMPA2: implicated, IAGP PMID:11317223
- ITGA8: implicated, IAGP PMID:23153507
- KCNN3: implicated, IAGP PMID:9672903; IAGP PMID:12007452
- KDM1A: marker via orthology, IEA based on Kdm1a (Rno)
- KDM5C: marker via orthology, IEA based on Kdm5c (Rno)
- KIF3B: implicated via orthology, IEA based on Kif3b (Mmu)
- KIF5C: implicated, IAGP PMID:24581549
- KMO (kynurenine 3-monooxygenase): implicated via orthology, IEA based on Kmo (Rno) | marker, IEP PMID:21036897
- L1CAM: implicated, IAGP PMID:11425011
- LRP8: implicated, IAGP PMID:22419519
- LRRN3: implicated via orthology, IEA based on lrrn3a (Dre)
- LRRTM1: implicated via orthology, IEA based on Lrrtm1 (Mmu)
- MAGI2: implicated via orthology, IEA based on Magi2 (Mmu)
- MAN2A2: implicated via orthology, IEA based on man2a2 (Dre)
- MAP2: marker, IEP PMID:20092829
- MAP2K7: implicated via orthology, IEA based on Map2k7 (Mmu)
- MAP6: implicated via orthology, IEA based on Map6 (Mmu)
- MAPK3: marker, IEP PMID:25048004
- MBD2: implicated, IAGP PMID:24849540
- MBNL1: marker, IEP PMID:17464717
- MBP: marker via orthology, IEA based on Mbp (Rno)
- MDK: implicated via orthology, IEA based on Mdk (Mmu)
- MED15: implicated, IAGP PMID:12497610
- MIR30E: implicated, IAGP PMID:20347265
- MT-ATP6: implicated via orthology, IEA based on ATP6 (Sce)
- MT-ND4: implicated, IAGP PMID:16538224; IAGP PMID:14623372
- MTHFR (methylenetetrahydrofolate reductase): implicated, IAGP PMID:16172608; IAGP
- MTOR: implicated via orthology, IEA based on Mtor (Rno)
- NCAM1: marker, IEP PMID:30664618
- NCDN: marker via orthology, IEA based on Ncdn (Rno) | marker, IEP PMID:26048293
- NCSTN: implicated, IAGP PMID:21364883; IAGP PMID:27008863 | implicated via orthology, IEA based on Ncstn (Mmu)
- NDEL1: marker, IEP PMID:16510495
- NGF: marker, IEP PMID:14870957
- NLGN2: implicated via orthology, IEA based on Nlgn2 (Mmu)
- NOS1: implicated via orthology, IEA based on Nos1 (Rno)
- NOTCH4: implicated, IAGP PMID:16894623; IAGP PMID:14732589
- NR4A2: implicated via orthology, IEA based on Nr4a2 (Mmu)
- NRG1: implicated via orthology, IEA based on Nrg1 (Mmu) | marker via orthology, IEA based on Nrg1 (Rno)
- NRG3: implicated via orthology, IEA based on Nrg3 (Mmu)
- NRXN1: implicated, IAGP | implicated via orthology, IEA based on Nrxn1 (Mmu)
- NTRK1 (neurotrophic receptor tyrosine kinase 1): implicated, IAGP PMID:21317683
- NTRK2: marker, IEP PMID:21223646
- OPA1: marker, IEP PMID:21397211
- OPRM1: implicated, IAGP PMID:37659266
- PAFAH1B1: marker, IEP PMID:16510495
- PAICS: implicated, IAGP PMID:19850283
- PAK1: implicated, IDA PMID:22458949
- PCSK4: implicated via orthology, IEA based on Fur1 (Dme)
- PDE4A (phosphodiesterase 4A): marker via orthology, IEA based on Pde4a (Rno)
- PDE4D: marker via orthology, IEA based on Pde4d (Rno)
- PDGFRB: implicated via orthology, IEA based on Pdgfrb (Mmu)
- PIK3CD: implicated, IAGP PMID:22689948 | implicated via orthology, IEA based on Pik3cd (Rno)
- PLCB1: implicated via orthology, IEA based on Plcb1 (Mmu)
- PLLP: marker, IEP PMID:15334603
- PPARA: implicated via orthology, IEA based on Ppara (Mmu)
- PPM1G: implicated via orthology, IEA based on Ppm1g (Mmu)
- PPP1R1B: implicated, IAGP PMID:23295814 | implicated via orthology, IEA based on Ppp1r1b (Rno)
- PPP1R9B (protein phosphatase 1 regulatory subunit 9B): marker, IEP PMID:15465982
- PPP3CA: marker, IEP PMID:15820226
- PPP3CB: marker, IEP PMID:15820226 | marker via orthology, IEA based on Ppp3cb (Rno)
- PPP3CC: marker, IEP PMID:15820226 | implicated, IAGP PMID:12851458
- PPP3R1: implicated via orthology, IEA based on Ppp3r1 (Mmu)
- PRODH: implicated via orthology, IEA based on slgA (Dme)
- PTGS2: marker via orthology, IEA based on Ptgs2 (Rno)
- RELN (reelin): marker, IEP PMID:11126396 | implicated via orthology, IEA based on Reln (Mmu)
- RIMS1: implicated via orthology, IEA based on Rim (Dme)
- RIMS2 (regulating synaptic membrane exocytosis 2): implicated via orthology, IEA based on Rim (Dme)
- RIMS3: implicated via orthology, IEA based on Rim (Dme)
- RIMS4: implicated via orthology, IEA based on Rim (Dme)
- RTN4R: implicated via orthology, IEA based on Rtn4r (Mmu) | implicated, IAGP
- S100B: implicated, IAGP PMID:15670788 | marker, IEP PMID:19539717
- SBNO1: implicated via orthology, IEA based on sbno1 (Dre)
- SETD1A: implicated via orthology, IEA based on Setd1a (Mmu)
- SETDB1: marker, IEP PMID:23815974
- SHANK3: implicated via orthology, IEA based on Shank3 (Mmu)
- SHMT2: implicated via orthology, IEA based on shmt2 (Dre)
- SLC18A1: implicated, IAGP PMID:18451639
- SLC25A27: implicated, IAGP PMID:17066476
- SLC6A1: implicated via orthology, IEA based on Slc6a1 (Mmu)
- SLC6A3: implicated via orthology, IEA based on Slc6a3 (Mmu)
- SNAP25: implicated via orthology, IEA based on Snap25 (Mmu)
- SNCA: marker, IEP PMID:19198857
- SP4: implicated via orthology, IEA based on Sp4 (Mmu)
- SRGAP3: implicated via orthology, IEA based on Srgap3 (Mmu)
- SRR: implicated via orthology, IEA based on Srr (Mmu)
- SYNGAP1 (synaptic Ras GTPase activating protein 1): implicated via orthology, IEA based on Syngap1 (Mmu)
- TAAR1 (trace amine associated receptor 1): implicated via orthology, IEA based on Taar1 (Mmu)
- TAMALIN: marker, IEP PMID:26048293 | marker via orthology, IEA based on Tamalin (Rno)
- TAP1: implicated, IAGP PMID:19217216
- TBP: implicated, IAGP PMID:16054804
- TCF4: implicated via orthology, IEA based on Tcf4 (Mmu)
- TNF: implicated, IAGP PMID:15927374
- TNFRSF11B: marker, IEP PMID:20861651
- TPH1: implicated, IAGP PMID:15211625
- TRPV3: implicated, IAGP PMID:21970977
- UFD1: implicated, IAGP PMID:11496370
- VWF: marker, IEP PMID:19839997
- YWHAZ: implicated via orthology, IEA based on Ywhaz (Mmu)
- ZIC2: implicated via orthology, IEA based on Zic2 (Mmu)
- ZNF521 (zinc finger protein 521): implicated via orthology, IEA based on Zfp521 (Mmu)
- ZNF804A: implicated via orthology, IEA based on Zfp804a (Mmu)

Associated genes: implicated, IAGP (5):
- APOL2 (apolipoprotein L2)
- CHI3L1 (chitinase 3 like 1)
- DISC2 (disrupted in schizophrenia 2)
- NTSR1 (neurotensin receptor 1)
- SYN2 (synapsin II)

Shown not to apply (10):
- GRIK1 (glutamate ionotropic receptor kainate type subunit 1): not implicated, IAGP PMID:11702055
- BRD1 : not implicated, IAGP PMID:19908236
- GAD1 : not implicated, IAGP PMID:17303389
- DRD3 : not implicated, IAGP PMID:8225313
- NOTCH4 : not implicated, IAGP PMID:15211628
- FOXP2 : not implicated, IAGP PMID:22404659
- FZD3 : not implicated, IAGP PMID:15657645
- CNP : not implicated, IAGP PMID:17306456
- NCSTN : not implicated, IAGP PMID:21364883; IAGP PMID:27008863
- HNMT (histamine N-methyltransferase): not implicated, IAGP PMID:10898922

Further genes annotated to more specific terms (3):
- RBM12 (RNA binding motif protein 12)
- SLC1A1 (solute carrier family 1 member 1)
- PAX6 (paired box 6)

Identifier: DOID:5419
Synonyms: dementia praecox; schizophrenia-1; schizophrenias; SCHIZOPHRENIA SUSCEPTIBILITY LOCUS, CHROMOSOME 1p-RELATED; schizophrenia with or without an affective disorder; schizophrenic disorder
Parent terms: is a psychotic disorder
Child terms with annotated genes: schizophrenia 4 (1); schizophrenia 6 (1); schizophrenia 9 (1); schizophrenia 15 (1); schizophrenia 18 (1); schizophrenia 19 (1); paranoid schizophrenia (3)
